Organism: Homo sapiens
Source: DisGeNET, all sources
Class: Finding

Score 0.1 to 0.3 (7):
- C1QA (complement C1q A chain)
- C1QB (complement C1q B chain)
- C1QC (complement C1q C chain)
- CFH (complement factor H)
- CFHR1 (complement factor H related 1)
- CFI (complement factor I)
- CFHR3 (complement factor H related 3)

Disease: Decreased serum complement factor I
UMLS: C1970257
